# erythroleukemia

Organism: Rattus norvegicus
Source: Alliance of Genome Resources disease annotations
Evidence codes: IEA electronic annotation

An acute erythroid leukemia characterized by the presence of at least 50% erythroid precursors and at least 20% myeloblasts in the bone marrow.

Associated genes (1):
- Gfi1b (growth factor independent 1B transcriptional repressor): marker via orthology, IEA based on GFI1B (Hsa)

Identifier: DOID:0080916
Synonyms: Acute Erythroblastic Leukemia; acute erythroblastic leukemias; acute myeloid leukemia, M6; Di Guglielmo's Disease; Di Guglielmo Disease; Di Guglielmos Disease
Parent terms: is a myeloid neoplasm; is a acute erythroid leukemia
